Gene list: Cancer of eye
Species: Homo sapiens
Database: Enrichr library PheWeb 2019
Set type: genes mapped to variants associated with a trait
Resource: http://pheweb.sph.umich.edu/

Genes (12):
- C1QTNF9 (C1q and TNF related 9)
- OLA1 (Obg like ATPase 1)
- LRRC7 (leucine rich repeat containing 7)
- PGBD5 (piggyBac transposable element derived 5)
- SPAG17 (sperm associated antigen 17)
- SOX7 (SRY-box transcription factor 7)
- OLIG3 (oligodendrocyte transcription factor 3)
- PINX1 (PIN2 (TERF1) interacting telomerase inhibitor 1)
- PARP4 (poly(ADP-ribose) polymerase family member 4)
- XKR6 (XK related 6)
- KB-1507C5.2
- FBXO16 (F-box protein 16)
